regulation of cell proliferation (GO:0042127)
Caenorhabditis elegans, WormEnrichr library GO Biological Process AutoRIF Predicted zscore

Set type: genes predicted for the term from their co-expression with genes already linked to it

Genes (200):
gpd-1, F41G3.6, ima-2, mip-2, daz-1, egg-3, C36A4.4, Y14H12B.1, pph-4.2, tbx-36, nemp-1, puf-6, sup-17, C50B6.3, gldi-5, pie-1, hpo-40, F07H5.10, Y110A2AR.1, F14D7.2, meg-4, puf-11, cbd-1, C14B1.2, W05F2.6,
pal-1, Y43E12A.3, bath-30, cdc-48.1, spr-2, apx-1, ced-2, fem-3, wdr-20, C42C1.8, gyg-2, pid-3, H04D03.2, marc-3, gex-5, atx-3, gras-1, pdp-1, Y14H12B.2, mff-2, T12G3.6, mex-6, lotr-1, T28D9.4, swah-1,
spn-4, ifet-1, tdc-1, memi-3, F32D1.7, F46B6.5, ced-3, Y50D4C.6, syp-5, cey-3, cec-10, hmg-20, neg-1, T01C3.3, srdf-3, memi-1, daf-18, glp-1, W05F2.3, mbtr-1, T22D1.5, picc-1, snpc-1.2, oma-1, F52B5.2,
mig-5, zif-1, W06B4.1, air-1, F35C11.5, oma-2, zwl-1, ari-1.4, mex-5, T12C9.7, wee-1.3, hop-1, R02F2.4, puf-5, ZK616.5, Y54G2A.12, wdr-4, tdpt-1, nse-1, Y52E8A.2, prom-1, Y66D12A.16, puf-7, cyb-2.2, K09E3.7,
cdc-25.1, memi-2, F19B10.5, act-2, gln-5, cyk-7, W03C9.2, sip-1, spat-1, pos-1, skr-17, sqv-5, lin-54, cpar-1, wdr-5.3, samp-1, inx-22, H31G24.3, meg-1, F14H3.4, mei-1, cpg-1, era-1, C16C8.12, gls-1,
rpt-1, usip-1, F33E11.2, C50E3.5, gld-3, C08F8.3, zipt-7.1, eri-9, K07A1.17, R04D3.3, sun-1, set-14, cpb-3, cyb-2.1, C27D9.1, C05C10.5, rpn-7, F55A11.7, W08F4.3, gla-3, pgm-3, mrg-1, ent-5, gln-6, F54D10.5,
exo-3, hxk-1, Y73B6BL.23, dvc-1, cey-2, T24D1.3, mex-1, mip-1, tbp-1, mina-1, oops-1, F48A11.4, kin-4, F56C9.6, num-1, dgtr-1, Y18D10A.11, C16C10.1, T13F2.6, puf-3, gpd-4, F23D12.2, rnp-8, ztf-1, R05H10.3,
cgh-1, deps-1, ucp-4, xnd-1, fem-2, zyg-11, Y39G10AR.9, orc-1, F31B9.3, suds-3, C04B4.2, Y59A8B.12, ZC53.1, rga-3, F14H3.5, ooc-3, C27C12.3, meg-2, xpo-2, rcor-1, psf-3, rfc-3, wago-1, pup-2, R74.8
